Organism: Homo sapiens
Source: ChEA3 tissue library, all tissues
Content: genes co-expressed with the factor in samples of this tissue

Co-expressed genes (300):
URAD, BMI1, TRAV22, CHRFAM7A, POP1, AC003080.4, MRPS30, RP11-642E20.3, DDX3X, CTSO, NRIP1, PRKD3, CRISPLD1, HNRNPA1P16, CASP8AP2, NAP1L1, NPM1P11, HEATR5A, NFE2L3, HOXB3, WDFY1, ALG6, IDSP1, RP11-69M1.4, SMC1A,
ZNF143, RP11-536L3.4, CSRNP2, CTD-2525I3.8, GTF2F2P1, ZNF239, RPEL1, MEF2A, RP1-106C24.1, PIKFYVE, RAMAC, RP11-1319K7.1, RP11-195E2.2, UBE2E1, COQ3, RP11-316K19.3, ARL6IP5, NDUFB7, HMGB1P38, WDR91, SMIM15, ADAM10, RP4-665N4.4, RPL5P27, RP11-298I3.5,
STK33, RBBP4, RBBP4P4, RP11-262D11.2, SWAP70, TPT1P11, TPT1P3, RPL23AP12, TCEAL8, FAM3C, RPL7P2, RPS4XP3, FERMT1, RP1-228H13.2, RP11-1O7.1, RP11-40H20.5, RP3-509L4.3, RIF1, CCDC39, ZNF514, RP11-337A23.5, AC006539.2, RPL9P2, H2AJ, CAMK2D,
TXLNG, RP11-256K7.1, C8orf44-SGK3, KDM3A, HMGB3P32, CTSL3P, RP11-82O19.2, TXNRD3, AC093698.1, ZBTB22, NEMP1, OR11N1P, SLC22A13, MSANTD4, SH3BP2, USP1, STT3B, KLHL17, RPSAP1, COG2, RP11-104G3.2, TCTN3, RP13-88F20.1, ULK2, PFN1P11,
HNRNPA2B1, ZNF92, AC091633.2, WDR75, AC007387.2, AC006116.13, PAPOLG, CBL, TENT2, TMED11P, ARL6IP1P2, VWA5A, HNRNPA1P67, DNM1L, ELOVL6, MIX23P3, DHRS4L2, SHISA6, CH17-64J14.4, LYSMD4, RP4-614C10.3, LSM14A, HNRNPD, SEL1L3, TUBE1,
C22orf15, RP11-606P2.1, RP11-345I18.4, LAMC3, FEZ2, RP11-10L12.2, CYBRD1, CD163L1, RPS3A, CACUL1, STEAP1B, PGRMC1, IQGAP1, CBX1, CCDC14, DHRS4, RP11-296P7.4, HNRNPM, SERBP1, PSMC1P5, KAT14, HDAC8, ZZZ3, YTHDF2, METAP2,
HNRNPA1, HNRNPA3, RP5-1106E3.1, MASTL, PTPMT1, VRK1, RP11-587D21.1, DOCK11P1, ZNF281, KLRF1, RPL5P18, RPL7AP4, SC22CB-1E7.1, NUDT2, HMSD, TARBP1, KRASP1, MIX23P1, NDUFAB1P1, BTBD7, RP11-166B2.1, PRPF40A, DTD2, CTC-435M10.3, RP11-573M3.3,
RP11-674I16.1, NFX1, TPI1, MFAP1, AKAP7, NPM1, RPL7P37, STX10, VSTM1, NASP, LTB4R, UBE4A, WDHD1, ZDHHC11, LBR, ATP7B, LTA4H, NPIPA7, ATP5F1B, TFAM, AC108059.2, C1QTNF3-AMACR, SDHCP2, RP11-172F4.2, KHDRBS1,
OBI1, BBS4, RP11-428J1.2, WDR33, SSB, FANCL, C5orf47, ARHGAP42, ACTR2, HNRNPU, TMEM25, TMEM123, DIAPH1, RPS2P1, PTPN12, RPS21, UBE2D3, CEP295, RPL17P22, SPACA3, AP3M1, MSH2, RPL7, PDCD4, CAMLG,
RP11-144L1.8, THAP5P1, WASHC4, CTC-505O3.1, RDH14, BAZ1A, CTD-3018O17.6, HNRNPR, MRPS21P8, SLC25A3, AK3, AC025750.5, RP4-800G7.2, CALN1, IDUA, EEF1A1P29, RP11-524O24.2, RPL9P32, EEF1DP4, RBBP4P1, XRCC5, LRIF1, RP11-211A18.2, PCYT1A, PARP1,
MTCO3P13, HMBOX1, NAT10, PEBP1P2, HNRNPA0, CSRP2, SLC7A3, PARP11, TPT1P12, TOE1, GIMAP1-GIMAP5, ANKRD29, ARHGAP25, TM6SF1, FERP1, PPAT, ARMCX2, SHLD2P1, UBE2N, GCNA, CTD-3030D20.1, MTND4P15, SEPHS1, FAM193A, THRAP3,
ANOS1, ZNF318, TMPO, CPA6, ERAS, PABPC1L2A, C17orf75, RP11-40C6.2, EPRS1, KDM3B, PABIR2, RMP64, GMIP, ADK, HMGB3, PUS3, RPL7P56, CANX, EIF3LP2, AC009022.1, METAP1, AC130360.8, CEBPZ, FBL, NYNRIN

Transcription factor: TFCP2 (transcription factor CP2)
